Organism: Mus musculus
Source: miEAA, GO Annotations indirect mature

microRNAs (32):
- mmu-miR-149-5p
- mmu-miR-665-3p
- mmu-miR-199a-5p
- mmu-miR-3091-3p
- mmu-miR-692
- mmu-miR-1187
- mmu-miR-1943-5p
- mmu-miR-532-3p
- mmu-miR-297a-5p
- mmu-miR-466p-5p
- mmu-miR-2861
- mmu-miR-466a-5p
- mmu-miR-511-3p
- mmu-miR-486b-5p
- mmu-miR-486a-5p
- mmu-miR-16-5p
- mmu-miR-3059-5p
- mmu-miR-690
- mmu-miR-331-3p
- mmu-miR-297c-5p
- mmu-miR-24-3p
- mmu-miR-1198-5p
- mmu-miR-5098
- mmu-miR-301b-3p
- mmu-miR-466e-5p
- mmu-miR-328-3p
- mmu-miR-758-3p
- mmu-miR-574-5p
- mmu-miR-1912-3p
- mmu-miR-297b-5p
- mmu-miR-145a-5p
- mmu-miR-3086-3p

microRNA set: serotonin binding (GO:0051378)
